PMC2697617__F1
Homo sapiens, Harmonizome dataset PFOCR Pathway Figure Associations 2024

Live Longer Sans the AT1A Receptor (Pathway Figure Optical Character Recognition, )

Study: PMC2697617
Link: https://pfocr.wikipathways.org/figures/PMC2697617__F1.html
Set type: pathway
Association: protein-pathway associations extracted from figures in published literature
Measurement: association by literature curation

Genes (8):
ADAM17, AKT1, EGF, EGFR, GRB2, IRS1, MTOR, RHOA
